fatty acid transport
Caenorhabditis elegans, Gene Ontology annotations

The directed movement of fatty acids into, out of or within a cell, or between cells, by means of some agent such as a transporter or pore. Fatty acids are aliphatic monocarboxylic acids liberated from naturally occurring fats and oils by hydrolysis.

Identifier: GO:0015908
Parent terms: is a lipid transport; is a monocarboxylic acid transport
Child terms with annotated genes: long-chain fatty acid transport (18); fatty acid transmembrane transport (5)
Aspect: biological process
Evidence codes: IBA biological aspect of ancestor

Genes annotated directly: involved in, IBA (5):
- lbp-5 (Fatty acid-binding protein homolog 5)
- lbp-6 (Fatty acid-binding protein homolog 6)
- lbp-7 (Fatty acid-binding protein homolog 7)
- lbp-8 (Fatty acid-binding protein homolog 8)
- lbp-9 (Cytosolic fatty-acid binding proteins domain-containing protein;Fatty acid-binding protein homolog 9)

Further genes annotated to more specific terms (17):
B0478.3, F35C11.5, pmp-4, C07E3.9, pmp-3, acs-20, C31H1.5, H23N18.5, pmp-2, Y69A2AL.2, pmp-5, Y52B11A.8, F44B9.10, C03H5.4, pmp-1, acs-22, W04G3.10
